positive regulation of cardiac muscle hypertrophy in response to stress
Mus musculus, Gene Ontology annotations

Any process that activates or increases the frequency, rate or extent of cardiac muscle hypertrophy in response to stress.

Identifier: GO:1903244
Synonyms: up regulation of cardiac muscle hypertrophy in response to stress; up-regulation of cardiac muscle hypertrophy in response to stress; upregulation of cardiac muscle hypertrophy in response to stress
Parent terms: is a positive regulation of cardiac muscle hypertrophy; is a positive regulation of cardiac muscle adaptation; is a regulation of cardiac muscle hypertrophy in response to stress
Regulates: positively regulates cardiac muscle hypertrophy in response to stress
Aspect: biological process
Evidence codes: IDA direct assay; IEA electronic annotation; ISO sequence orthology

Genes annotated directly (2):
- Trpc3 (transient receptor potential cation channel, subfamily C, member 3): involved in, IEA; ISO
- Ppp3ca (protein phosphatase 3, catalytic subunit, alpha isoform): involved in, IDA PMID:19287093
